# 5-Fluorouracil

Organism: Homo sapiens
Source: DSigDB
Evidence: approved drug, PubChem bioassay activity

Targets (8):
- JAK2 (Janus kinase 2)
- TYMS (thymidylate synthetase)
- ATAD5 (ATPase family AAA domain containing 5): ATAD5 Potency (uM) 3.94353 uM; Potency 7.4978 uM; ATAD5 Potency (uM) 7.4978 uM; ATAD5 Potency (uM) 10.0542 uM
- HBB (hemoglobin subunit beta): Potency 12.5893 uM
- NLRP1 (NLR family pyrin domain containing 1)
- TDP1 (tyrosyl-DNA phosphodiesterase 1): Potency 14.9631 uM; Potency 16.3601 uM; Potency 18.3564 uM
- PTBP1 (polypyrimidine tract binding protein 1)
- TP53 (tumor protein p53): Potency 1.5699 uM; Ratio Potency (uM) 2.79181 uM; Potency 3.5674 uM; Potency 3.9811 uM
